SCGB1C1 (Homo sapiens): relations recorded in curated interaction databases

SCGB1C1 interacts with ASPH (BioGRID) [PMID 32296183]; BCHE (BioGRID) [PMID 33961781]; BMP2K (IntAct) [PMID 35452674]; COL14A1 (BioGRID) [PMID 33961781]; EMC1 (BioGRID) [PMID 33961781]; EMC7 (BioGRID) [PMID 33961781]; EXT1 (BioGRID) [PMID 33961781]; FLAD1 (BioGRID) [PMID 33961781]; FZD1 (BioGRID) [PMID 33961781]; FZD2 (BioGRID) [PMID 33961781]; FZD7 (BioGRID) [PMID 33961781]; LAMA5 (BioGRID) [PMID 33961781]; SEMA6A (BioGRID) [PMID 33961781]; ST3GAL4 (BioGRID) [PMID 33961781].